Organism: Rattus norvegicus
Source: Gene Ontology annotations
Aspect: biological process
Evidence codes: ISO sequence orthology; ISS sequence or structural similarity

Genes annotated directly (1):
- Glul (glutamate-ammonia ligase): involved in, ISS; ISO

GO term: intracellular ammonium homeostasis
A homeostatic process involved in the maintenance of a steady state level of ammonium within a cell.
Identifier: GO:0097275
Synonyms: cellular ammonia homeostasis; cellular ammonium homeostasis
Parent terms: is a intracellular chemical homeostasis; is a ammonium homeostasis
